Gene list: Hematologic Diseases
Species: Homo sapiens
Database: Harmonizome dataset HuGE Navigator Gene-Phenotype Associations
Set type: phenotype
Association: gene-phenotype associations by automated GWAS curation
Measurement: genetic association by text-mining

Genes (313):
RCOR3, DPYD, CD5, GPX2, TNFRSF8, THBD, CFLAR, LIG1, RPS19, HLA-A, GPX4, POLR2E, PRKDC, IFNG, EPHX1, SCN4A, ZFYVE21, BRCA1, TMEM45B, CD81, TP53, IL19, GPX1, RIPK1, RELB,
TRAF6, CHUK, RELA, CASP5, NQO1, RHOA, LMO2, TNFRSF17, MRE11, IL9, TMEM151B, MCUB, MCM4, RIPK2, ABCB1, ERCC6, KMT2D, METTL21EP, PPP1R13L, TNFSF14, IL10, N4BP2L1, TANK, TAPBPL, NBN,
IL1R1, TNFRSF14, TNFRSF10A, GSTP1, ANO1, MBL2, TYMS, TNFSF13B, TLR2, LST1, CASP4, CXCR1, IL2, RAD51, TLR4, BCL2L10, LINC00467, ACOXL, HBA1, IL1B, ICAM5, CYP2C9, FRY, RHOBTB2, NDUFB3,
CYP1A1, MRPS33P1, GSTM1, SLC25A48, PRIMPOL, IFNAR2, ERCC3, IL1RN, CASP3, CLCN1, PHAF1, JAK3, ESPN, MTHFR, DAAM2, XRCC2, TUBB4A, GPX3, CD40, ERCC2, C3, PTMS, SDF4, POLR1G, CASP1P2,
BIVM, CASP14, MAP3K2, BCL2, CASP10, HSPA6, DNAJC16, DRC5, BAX, RFFL, IL1R2, SIPA1, ABHD13, DNAJC8P1, KLC1, GH1, CFAP251, CASP8AP2, PPP1R3E, UGT1A8, TEKTL1, SCNN1A, MRPL4, FADD, TNFRSF13B,
MIIP, DECR1, ERCC5, LCT, CLDN6, GJA10, NFRKB, CASP8, LTA, TNFSF8, NFKB1, VPS37C, VCAM1, HLA-DQB1, CASP6, SENP3, IL5, NOD2, LAG3, BCL2L1, IRGQ, NOL3, HLA-C, CASP7, IL13,
NFKB2, TBC1D27P, IL6R, PIM1, IRF4, IDH1, RPL13P2, HLA-DRB1, HSP90AB1, PFN4, TPX2, IL36R, PABPN1, TEX12, ZSWIM9, TP53I3, TLR1, RAB15, AICDA, RAD50, ABCC1, TRPM5, KDSR, NFKBIL1, BLM,
MANBA, MPL, LIG4, IL6ST, MIF, FGFR4, FASLG, IL12B, XRCC3, TNFSF18, SF3B6, TRAF2, UGT2B7, TNFRSF10C, DKK4, TNFRSF10D, FCGR2A, HFE, TPMT, REL, CXCR2, SRP14P1, IL12A, GBF1, PLA2G12A,
CASP2, TNFRSF10A-DT, NFKBIE, SHMT1, KIT, CASP9, TLR6, TGFB1, ERCC1, CCND1, IDH2, PTPN11, GSTT1, NFKBIA, TNFRSF1B, TNFRSF12A, BCL10, XRCC4, FLACC1, BCL2L11, CYP2C19, DHDH, CHMP7, MYC, ANKRD49,
C1orf52, RMDN3, IL4R, MPO, IL15, DCK, HLA-B, TMEM139, BRCA2, CD70, CD36, TNFSF9, SERPINB8P1, BCL7A, ITPA, IL12RB1, TNFSF10, BCL2A1, PUS10, TNF, CD79B, CSF3, TRAF5, CLDN9, ARHGAP45,
VEGFA, TNFSF4, MTR, LIG3, FAS, BCL7C, RNF175, CD28, WRN, RAG1, TNFRSF9, CLASRP, BCL6, TNFRSF10B, IL10RA, IKBKB, MDN1, IL18, TRADD, TLR10, LOC390998, TNIP1, CD4, IL10RB, CD27,
P3H3, CENPM, IL6, PRDM10, MDM2, PLEKHG5, IFTAP, F5, CASP1, TNFRSF1A, TNFRSF25, IL4, ZNF830, IL1A, GYS1, PECAM1, THOC6, IL12RB2, CELA2B, XRCC1, RAG2, TNFRSF13C, ICAM4, RAD54L, DNMT3A,
SLC35B2, ZNF575, PSD, LTBR, TNFSF12, GPR162, ICAM1, RFC1, INSL3, CLPTM1, CXCL8, GNB5, CWF19L1
